# endopeptidase activity

Organism: Pseudomonas aeruginosa PAO1
Source: Gene Ontology annotations
Aspect: molecular function
Evidence codes: IBA biological aspect of ancestor; IDA direct assay; IEA electronic annotation

Catalysis of the hydrolysis of internal, alpha-peptide bonds in a polypeptide chain.

Genes annotated directly (4):
- lasA (protease LasA): enables, IDA PMID:30227935; IDA PMID:9642203
- lasB (elastase LasB): enables, IDA PMID:30227935; IDA PMID:33510733
- PA2783 (hypothetical protein): enables, IDA PMID:24279383
- PA3047 (D-alanyl-D-alanine carboxypeptidase): enables, IDA PMID:25495032

Genes annotated directly: enables, IBA (8):
- lspA (lipoprotein signal peptidase)
- PA1198 (hypothetical protein)
- PA1199 (lipoprotein)
- PA3472 (hypothetical protein)
- PA3649 (zinc metalloprotease)
- PA3756 (hypothetical protein)
- PA5134 (carboxyl-terminal protease)
- prc (tail-specific protease)

Genes annotated directly: enables, IEA (4):
PA5132, PA0667, pqqF, PA2884

Further genes annotated to more specific terms (39):
algW, aprA, clpP1, fppA, ftsH, hslV, htpX, lepB, lexA, lon, mucD, PA0277, PA0779, PA1005, PA1242, PA1303, PA1304, PA1832, PA2168, PA2189, PA2283, PA2286, PA3086, PA3326, PA3535,
PA3623, PA3787, PA3982, PA4048, PA4404, PA4576, PA4632, PA4924, PA5047, PA5133, PA5363, PA5551, pilD, prlC

Identifier: GO:0004175
Parent terms: is a peptidase activity
Child terms with annotated genes: aspartic-type endopeptidase activity (4); metalloendopeptidase activity (23); serine-type endopeptidase activity (18); threonine-type endopeptidase activity (1); signal peptidase activity (2)
